Duane Retraction Syndrome
Homo sapiens, Enrichr library DisGeNET

Set type: genes associated with a disease
Resource: https://www.disgenet.org

Genes (20):
- ARX (aristaless related homeobox)
- BHLHE22 (basic helix-loop-helix family member e22)
- CHN1 (chimerin 1)
- COL25A1 (collagen type XXV alpha 1 chain)
- CPA6 (carboxypeptidase A6)
- CREBBP (CREB binding lysine acetyltransferase)
- DURS1 (Duane retraction syndrome 1)
- DVL1 (dishevelled segment polarity protein 1)
- EP300 (EP300 lysine acetyltransferase)
- EYA1 (EYA transcriptional coactivator and phosphatase 1)
- FOXL2 (forkhead box L2)
- HOXA1 (homeobox A1)
- HOXD3 (homeobox D3)
- KIF21A (kinesin family member 21A)
- MAFB (MAF bZIP transcription factor B)
- OMA1 (OMA1 zinc metallopeptidase)
- PIEZO2 (piezo type mechanosensitive ion channel component 2)
- SALL4 (spalt like transcription factor 4)
- WFDC1 (WAP four-disulfide core domain 1)
- WNT5A (Wnt family member 5A)
